Organism: Danio rerio
Source: FishEnrichr library Phenotype GeneRIF Predicted zscore
Set type: genes predicted for the term from their co-expression with genes already linked to it

Genes (75):
hapln1a, ptch2, ybx1, pard6gb, foxc1a, ajuba, cemip2, net1, lama5, pcdh18b, ephb4a, arf1, vangl2, wls, cxcl12b, ism1, lamb1a, lfng, amotl2a, znf503, dlx2a, dvl2, smarca4a, col18a1a, fzd7b,
krt8, pdgfra, sfrp1a, frem1b, plod1a, hmcn2, lama1, cdh2, fzd7a, dlx5a, yap1, vclb, fgfr1a, sdc2, cnn2, fbn3, ror2, mmp14a, nrarpa, serpinh1b, alcamb, gpc4, efnb2b, angptl2b, nog1,
fgf3, fzd2, wnt5b, creb3l2, ephb4b, dlx3b, sec31a, sae1, sox9a, gli2a, akt2, foxc1b, cdon, slit3, ackr3b, igf2bp1, fgfr2, gli2b, id1, boc, hes1, gli1, smo, dld, plxnb2a.1

Gene list: chondrocyte proliferation
